Gene set: MPZL1
Species: Homo sapiens
Database: Enrichr library BioPlex 2017
Set type: proteins that physically interact with the named protein or belong to its complex
Resource: http://bioplex.hms.harvard.edu/

Genes (31):
TRPC4AP, PACC1, SLC39A4, POLA2, CYP2S1, LGALS9, ZNG1A, VIPR1, IPPK, MED21, SFTPC, HSPA8, CPA2, ALDH1A2, FTO, TMPRSS11B, FCGRT, LIPF, GGT7, NOXRED1, IFIH1, CDC50B, VAC14, SIGLECL1, PTPN11,
HCCS, CPA5, TMEM65, SPACA1, ACTBL2, LGALS3
